Organism: Homo sapiens
Source: Enrichr library Rummagene transcription factors
Set type: gene sets mined from supplementary tables of open-access papers
Resource: https://rummagene.com/

Genes (144):
AADAC, ABCA4, ACER2, ACHE, ACOT12, ACSL4, ADAMTS4, ALAD, ALDH5A1, ANGPTL3, ART4, ASAH2, ASIC2, ASRGL1, BCO1, BST1, C5, CACNA1B, CACNB2, CBLN4, CCDC110, CD36, CDH16, CHRM4, CKM,
COL11A1, CPT1A, CSF3R, CSPG5, CSRNP3, CYP17A1, CYP4A11, CYP4A22, CYSTM1, DACH1, DHRS7, DNASE2B, EBAG9, EGR1, ENPP3, EPHA2, EPS8L1, ESRRG, FAXDC2, FGB, FHIT, FN3K, FUCA1, GARIN4, GATA4,
GCNT1, GIMD1, GJB3, GNAT2, GPRC5A, HEPHL1, HGF, HK2, HSD17B4, IER3, IFT27, IL1RAP, IL4R, IMP3, INF2, IVNS1ABP, JUNB, KLK1, KRT23, KRT7, LCN15, LCT, LDLR, LIF, LONP2,
LRRN2, LYPLAL1, MAMDC4, MATN2, MBNL3, MBOAT2, MMACHC, MMEL1, MRO, MT-CO2, MT-CO3, MT-ND2, MT-ND4, MYPN, NIBAN2, NKAIN4, NLRC4, NLRP2, NLRP7, NME6, NOXO1, NUPR2, OLFM4, PCDH18, PCP4L1,
PDX1, PEBP1, PFN2, PHYHIP, PI15, PKD1L3, PLA2G1B, PLD1, PLLP, PPP2R2C, PTX3, RALB, RNF182, SBNO2, SCARB1, SEPTIN3, SFN, SHC4, SLC16A13, SLC16A9, SLC27A4, SLC6A5, SOCS3, SP4, SPINK2,
SRD5A1, SULT1B1, SULT1C2, SULT1E1, TBATA, TFF1, TM4SF4, TMEM116, TMEM243, TNFAIP2, TNNI1, TOP1MT, TPK1, TREML2, UNG, XK, ZNF385B, ZNF880, ZSWIM4

Gene set: PMC10201771-12864 2023 9385 MOESM1 ESM.xlsx-ST18-Unnamed 11 ST18
Study: PMC10201771
